Organism: Homo sapiens
Source: Enrichr library PFOCR Pathways 2023
Set type: genes read from a pathway figure of a published paper
Resource: https://pfocr.wikipathways.org/

Genes (9):
AKT1, ATM, ATR, EGFR, MTOR, PIK3CA, RUVBL1, TELO2, TTI1

Gene list: PMC5216781 F4
Study: PMC5216781
